# PD178923

Organism: Homo sapiens
Source: Probes & Drugs

Targets (8):
- HTR1D (5-hydroxytryptamine receptor 1D): biochemical pActivity 6.6
- REP: biochemical pActivity 5.54
- HTR1B (5-hydroxytryptamine receptor 1B): biochemical pActivity 7.47
- HTR2A (5-hydroxytryptamine receptor 2A): biochemical pActivity 6.38
- HTR2B (5-hydroxytryptamine receptor 2B): biochemical pActivity 6.38
- HTR2C (5-hydroxytryptamine receptor 2C): biochemical pActivity 6.38
- HTR1F (5-hydroxytryptamine receptor 1F): biochemical pActivity 6.6
- HTR1A (5-hydroxytryptamine receptor 1A): biochemical pActivity 6.6
